Disease: Fanconi renotubular syndrome 1
Species: Homo sapiens
Database: Alliance of Genome Resources disease annotations
Description: A Fanconi syndrome that has material basis in heterozygous mutation in the GATM gene on chromosome 15q21.
Identifier: DOID:0080757
Synonyms: FRTS1
Parent terms: is a autosomal dominant disease; is a Fanconi syndrome
Evidence codes: IAGP association of genotype and phenotype

Associated genes (1):
- GATM (glycine amidinotransferase): implicated, IAGP
